Organism: Homo sapiens
Source: miEAA, miRTarBase mature

microRNAs (12):
hsa-miR-20a-3p, hsa-miR-149-5p, hsa-miR-4708-3p, hsa-miR-8075, hsa-miR-93-3p, hsa-miR-370-3p, hsa-miR-6893-3p, hsa-miR-18b-3p, hsa-miR-451b, hsa-let-7e-5p, hsa-miR-124-3p, hsa-miR-3157-3p

microRNA set: KIAA0355
